Organism: Schizosaccharomyces pombe
Source: PomBase single-locus phenotype annotations

Genes whose perturbation gives this phenotype (5):
- ctp1 (CtIP family endonuclease): ctp1delta (deletion, quantitative PCR) PMID:21931565
- exo1 (exonuclease I Exo1): exo1delta (deletion, quantitative PCR) PMID:21931565
- mre11 (Mre11 nuclease): mre11delta (deletion, quantitative PCR) PMID:21931565
- mst1 (histone acetyltransferase, KAT5 family Mst1): mst1-L344S (amino_acid_mutation, Not assayed or wild type, microscopy) PMID:33723569
- pku80 (Ku domain protein Pku80): pku80delta (deletion, quantitative PCR) PMID:21931565

Phenotype: decreased DNA double-strand break processing during double-strand break repair via homologous recombination
A cellular process phenotype in which DNA double-strand break resection that occurs as part of double-strand break repair via homologous recombination is decreased. DNA double-strand break resection is the process by which long-tract single-stranded 3'-end DNA is generated by removal of bases from a 5' end from which SPO11/Rec12-oligonucleotide complexes have been removed.
Identifier: FYPO:0006687
Synonyms: decreased DNA double-strand break resection during double-strand break repair via homologous recombination; decreased DNA double-strand break resectioning during double-strand break repair via homologous recombination; decreased DSB processing during double-strand break repair via homologous recombination; reduced DNA double-strand break processing during double-strand break repair via homologous recombination
Parent terms: is a decreased DNA double-strand break processing
